Organism: Mus musculus
Source: DIANA-TarBase v9

Targets supported by HITS-CLIP (25):
Acox1, Actr10, AI837181, Blvrb, Cmas, Dnmt3b, Fads1, Flnc, Hk1, Iffo2, Lmo7, Lmod3, Mpst, Ndufa11, Plin4, Ppp1r3a, Prep, Ryr2, Spag9, Synrg, Tnrc6b, Trim11, Ttn, Wee1, Yap1

microRNA: mmu-miR-1982-3p
